# dental fluorosis

Organism: Homo sapiens
Source: Rat Genome Database disease ontology annotations
Evidence codes: ISO sequence orthology

A tooth disease characterized by enamel discoloration resulting from excess fluoride ingestion during tooth formation.

Genes annotated directly (3):
- MFN1 (mitofusin 1): ISO PMID:23007560
- DNM1L (dynamin 1L): ISO PMID:23007560
- FIS1 (fission, mitochondrial 1): ISO PMID:24958380

Identifier: DOID:13711
Synonyms: Dental Fluoroses; intrinsic enamel discolouration of fluorosis; Mottled Enamel; Mottled Enamels; mottled teeth; mottling of enamel
Parent terms: is a tooth disease
